Organism: Bos taurus
Source: Gene Ontology annotations
Aspect: biological process
Evidence codes: IEA electronic annotation

Genes annotated directly (1):
- ARFIP1 (ADP ribosylation factor interacting protein 1): involved in, IEA

GO term: negative regulation of retrograde transport, endosome to Golgi
Any process that stops, prevents or reduces the frequency, rate or extent of retrograde transport, endosome to Golgi.
Identifier: GO:1905280
Synonyms: down regulation of retrograde (endosome to Golgi) transport; down regulation of retrograde transport, endosome to Golgi; down-regulation of retrograde (endosome to Golgi) transport; down-regulation of retrograde transport, endosome to Golgi; downregulation of retrograde (endosome to Golgi) transport; downregulation of retrograde transport, endosome to Golgi
Parent terms: is a negative regulation of intracellular transport; is a regulation of retrograde transport, endosome to Golgi
Regulates: negatively regulates retrograde transport, endosome to Golgi
